Set: PSMD10
Species: Homo sapiens
Database: Harmonizome dataset Pathway Commons Protein-Protein Interactions
Description: proteasome (prosome, macropain) 26S subunit, non-ATPase, 10. This gene encodes a subunit of the PA700/19S complex, which is the regulatory component of the 26S proteasome. The 26S proteosome complex is required for ubiquitin-dependent protein degradation. This protein is a non-ATPase subunit that may be involved in protein-protein interactions. Aberrant expression of this gene may paly a role in tumorigenesis. Two transcripts encoding different isoforms have been described. Pseudogenes have been identified on chromosomes 3 and 20.[provided by RefSeq, Mar 2011] (NCBI Entrez Gene Database, 5716)
Link: http://www.ncbi.nlm.nih.gov/gene/5716
Set type: interacting protein
Association: protein-protein associations from low-throughput or high-throughput protein-protein interaction data
Measurement: association by data aggregation

Genes (163):
PPP2R5E, TNKS, CDK4, GSK3B, PRKN, CCND2, UBE2D1, PSMB5, RNF11, RAD23B, DHFR, UBD, SNRPB2, OAZ1, CCNA1, COPS5, TFPT, PPP2R5B, GLI3, PSMB1, CDC20, SKP2, SUFU, CDK1, PSMA1,
PSMC3, PPP2R5D, COPS7A, NFKB1, BUB1B, INO80E, REL, WWP2, MYC, MAGEA4, MTBP, SKP1, FZR1, DDB1, RHOA, ANAPC4, CSNK1A1, PSMD6, TNKS2, PSMB3, PSMC2, SMURF2, PRPSAP2, CDC26, PSAT1,
ARHGDIA, ANAPC2, RNF20, ELOB, HNF4A, PSMC4, PSMA6, COPS6, RGPD6, PPP2R5C, SRPRB, MDM2, MAX, BUB3, NUMB, OAZ2, PPP2R1B, PSMA3, COPS8, TP53, CDK2, AXIN1, ANAPC1, HUWE1, PSMD2,
BABAM1, PPP2CA, USP9Y, UBA52, AMER1, CUL1, PSMB6, SUCLA2, RPS27A, PPP2R5A, UCHL5, PSMD11, DOK2, CDC16, RBX1, ABRAXAS2, MAD2L1, EEF1D, ANAPC7, OARD1, ANAPC11, APC, PPP2R1A, CKS1B, COPS2,
TXNL1, USP14, CCNA2, PSMD7, ADRM1, PSMD1, PSMD14, PPP2CB, SQSTM1, PSMD3, CCNE1, CUL5, PSMB4, SEM1, PSMB2, REX1BD, PSMC1, CCNE2, PSMD12, H2BC7, PSMD4, LDB1, HNRNPD, PSMD5, POU5F1,
CDC27, RB1, HECW1, UBC, PSMB7, UBB, ZW10, LMNA, BTRC, UBE2C, PSMA2, COPS3, PSMA5, MDM4, ANAPC10, OAZ3, ANAPC5, UBE2E1, ITCH, PSMD8, RNF146, PSMA7, CDC23, PSMC6, PTPN2,
PRICKLE1, PSMC5, KTN1, PSMD13, COPS4, CUL3, NFRKB, ELOC, RELA, KLHL12, ELOVL1, PSMA4, PAAF1
